Organism: Homo sapiens
Source: ChEA3 tissue library, lung
Content: genes co-expressed with the factor in samples of this tissue

Co-expressed genes (300):
FAM117A, RPS15, CCR10, RP11-1021N1.1, PIK3R4, DCAF8, AC006486.9, CCL2, TMEM259, USP36, RNF123, PEX14, RP5-874C20.8, STX16, MAP3K14, PITX3, NFKB2, TAB1, AC037459.4, TAF13, PTPN1, METTL25B, ADGRF3, KHDC4, IER2,
DDX12P, LGI4, XXBAC-BPG181M17.5, FMOD, CRYAB, DHX37, DIRAS3, OR10AE3P, RTEL1, RP11-474G23.1, RP11-49P4.7, ZNRF2P3, FAM86KP, HCG4P5, RP5-862P8.3, AC005307.3, CTD-2139B15.1, RBM33, RP11-475E11.9, HAPLN2, TRPC4AP, ABCC11, CAMTA2, VAX2, GGA3,
RNF121, AC006538.4, AJM1, RNF31, RAB11B, TFCP2, RCN3, CTB-60B18.22, EWSR1, LRCH4, SNRNP70, XXBAC-BPG246D15.9, CSNK1D, PMS2P4, SNCB, XXBAC-BPG248L24.12, LNP1, TRAPPC14, KCNK15, BOLA2P1, CALR3, RRP7BP, KIF4B, RP11-341D18.6, RP11-109L13.5,
VSIG8, AC145212.1, KCNC3, ADRA2C, H2AC3P, RPSAP1, KLF2P3, CDK11B, PMS2P1, SLC45A1, UNCX, CLASRP, YBX3, AC009237.16, CCL7, FZR1, OR8B9P, AF131216.1, TCHH, ATP6V1G2-DDX39B, ZBTB49, PDGFRB, SAFB, DAP3, DELE1,
IFT80, XIRP1, NAGS, ELL, RANBP10, EXTL1, DNAJC11, PRPF38B, CPZ, CUX1, KCTD13, POLR2A, PGS1, NCSTN, MYOC, GBX2, GABARAPL1, RBM39, ID3, CKMT2, TFPI2, HNRNPA1P61, LATS2, MMP17, HCG4P7,
RPS6KB2, C19orf81, AURKB, PFDN2, TM6SF2, GARIN5A, PPP1R10, WDR70, TMEM217, CTB-14A14.2, ACAD9, SUPT5H, RP11-196G11.1, NDEL1, RCC1, SHC1, HDAC5, CT62, GAPDHP64, ZNF775, CCDC142, ACTG1P20, RTKN, TAF15, RP11-864I4.1,
PANK4, FAM43B, GBA2, PHF20, WDR4, SF3A2, GAPDHP63, INO80E, CTD-2583A14.10, JUNB, USP21, HNRNPA2B1, AC004987.10, LHPP, SRSF5, SMG5, WRAP53, ATP6V0A1, CASKIN2, MEOX1, H2AC10P, INO80B, PXN, WDR48, H2BC13,
GAPDHP68, RBM19, RP11-96L14.8, RBM15, UFSP1, PPP1R14BP2, AGK, MAPK7, UBALD1, LRPPRC, RETSAT, CACNB1, PDIA5, RHOT2, AC018712.2, WT1, GAPDHP2, FIGNL2, SPOCK2, SPTAN1, ZFYVE27, MED29, ATXN7L2, CAB39L, H3C8,
RP11-446E24.4, GIGYF2, AC069368.3, LTBP4, PSG1, CLEC11A, ZNF767P, TGIF1, SKI, GAPDHP67, CRH, CDK11A, CCL11, FXYD1, SRRM1, RP11-77K12.1, RAB11AP1, NUCB1, C11orf91, GAPDHP70, CCDC159, AC004231.7, CDK9, DIRC1, PTCD3,
MYBBP1A, FBRS, AC108479.2, H2AC11, DAMA-236L13.20, TAOK2, SYCP2L, BRME1, EVC2, TROAP, UTP3, PPAN, TOP3B, ANGPTL2, TMEM79, RP11-977G19.10, AC104532.2, ZNF282, PRKCSH, AC009133.22, SPRY4, NDOR1, DLX2, IGSF8, RP1-169K13.3,
PIGUP1, OGDH, CTSK, ROBO3, CHTF18, AC093838.4, MAT2A, GPHN, TJAP1, NOP2, CBX7, HMGA1P8, TRMT11, NAGLU, ARL8A, HNRNPA1P58, DAPK3, IGHMBP2, CCDC61, TMX2-CTNND1, CCL8, STK11IP, SEMA4D, ITFG2, H2BC7,
RAB3A, STRADA, U2AF1, FAM86GP, SYNPO, RING1, FOXJ3, CTIF, NCDN, RP11-178D12.2, IKBKB, MAPRE3, FOXL2, TBL2, TPM3, MRGPRF, PLEKHA4, RBM14-RBM4, EFNA4, FOSL2, HOXD11, SYNGAP1, RARRES2P7, SPMAP2L, KHNYN

Transcription factor: MEF2D (myocyte enhancer factor 2D)
